Transcription factor: ASCL1 (achaete-scute family bHLH transcription factor 1)
Species: Homo sapiens
Database: ChEA3 tissue library, urinary
Content: genes co-expressed with the factor in samples of this tissue

Co-expressed genes (300):
MOV10, SST, PPP1R17, NEUROG1, NMRK2, CHRNB3, STMN2, PLAC1, NEUROD4, SCRT1, OR4A47, PLK5, PRL, NHLH1, GAP43, DCX, SPRR2F, GGNBP2, RTN1, DCT, RP11-269M20.2, ZYG11AP1, CATSPERG, BTBD17, IL17B,
SLC17A6, GNG3, ATP6V1G2, CNTN2, CFAP61, NEUROD1, AC023347.2, MTNR1B, PRR32, MSC, KLF2P1, ATOH1, MORF4L2, ISL1, ARHGAP19-SLIT1, FAM124A, ZCRB1, OLIG3, HEY2, OR4A46P, PLP1, GFRA3, HBD, ZNF830, NR0B2,
CFC1, RPL21P133, TCEAL4, EIF1B, TMEM31, SV2B, PCDH19, LAMP5, RXFP2, MYL11, TRIM63, CTC-479C5.11, TNNC2, PPP2CA, BEX2, CELF3, CSTF3, NEFL, F10, TMSB15B, SNW1, RP11-404O13.4, SYT3, BCL2L2-PABPN1, RAB6B,
CRMP1, FUNDC1, CTC-487M23.8, OR4R2P, IGBP1P5, SMARCE1, MYF6, P2RX3, MFAP1, DRGX, FKBP3, CIAO1, CCL1, HES6, GPR143, PKD1L2, PCDHA11, TAF7, CFC1B, AC090602.2, SMPX, YTHDF2, ING2, MTF2, BEX3,
SPON2, RP9, SYT4, TAGLN3, HAND1, PNN, SOX11, RAMAC, RP11-324H7.1, HSPA1A, SLC8A2, PDCL3, CAMLG, CBLIF, AKIRIN1, SS18L1, ST13P6, RP11-305B6.1, MOSPD1, MRPL21, ING3, RBBP7, YWHAZP2, DDIT3, PCDHB2,
SARNP, PLS3, PPIL4, MRS2, MED19, DLG3, CDC5L, FIP1L1, CCDC184, TUBB4A, RPL21P18, SEC63, PPIAP24, CTB-1048E9.7, REM2, RP11-553E24.1, MYO7B, RPL5, TAL2, HES5, SMARCA5, USP11, NSG2, PNOC, FNDC5,
RPS27P22, EBAG9, RP11-274M17.1, ZIC1, FAM133A, GS1-309P15.4, RPL5P33, PPP2R3C, RP11-8J23.1, OLFM3, CMAS, ID2, MYOD1, LSM12P1, PLA1A, GSPT2, SNRPA1, ARL16, PRDM12, COMMD2, TLK2, CALM1P1, MSANTD4, RP11-3L10.3, MCRIP2P1,
TCEAL8, MEA1, HTR1E, RBP1, TRAPPC13P1, FJX1, TRPC2, AP000361.2, NME2P1, RNF7P1, LIM2, BRD2, RPL10P14, OSBPL9, SMAP1, KLHDC8A, KREMEN2, RPS24P7, OR4A40P, BASP1, RP1-181J22.1, SDAD1, GNL2P1, TCEA1P2, HDAC2,
RP4-753D5.3, ENO3, ACTC1, UBE2D2, CADM1, MZT1, RP11-1035H13.3, RP11-2L13.1, TXNL4A, INSIG1, RP11-3L10.2, NACA4P, BEX4, RP11-240G22.1, YBX1, APLP1, RP11-548K12.6, VPS25, HNRNPA2B1, COX6CP15, AC074290.1, RP11-501C14.9, KIF2A, RPL12P17, XRN2,
SLIT2, TUBA1A, APOO, PFDN1, BRAP, ESD, CYP2A7, SMIM10L1, RIOK1, C14orf119, PAK1IP1, CSNK1G3, RP11-97C18.1, ATP5F1AP1, RP11-336A10.7, CYCSP27, RP11-309L24.4, C11orf58, SRSF12, SLC51B, ZSCAN16, FST, EMC4, RNF214, MORF4L1,
NDUFA12, HEATR6, UTP3, YBX1P2, WBP11, RPL22P19, FAM162A, RPF2P1, SRP19, ADAM18, C22orf31, NAP1L3, HPF1, ZNF648, CFDP1, NDUFC2-KCTD14, PAIP1, SLC5A7, HNRNPM, UQCC6, SNRPGP16, PSMD10, AMZ2P1, UBE2Q2P4Y, UBE2Q2P5Y,
NHLH2, XPA, IWS1, ELOVL4, RP11-279E1.1, NPY, MBIP, GTPBP4, KIF3A, RNF138, RP11-474C8.5, SNRPC, UBLCP1, EMC6, SLC17A8, HIGD2B, GNL2, PTRH2, FIGN, PABPC3, SETP1, CCDC43, NUDC, CCDC160, RPL7P44
